# inferior colliculus development (GO:0061379)

Organism: Homo sapiens
Source: miEAA, GO Annotations indirect mature

microRNAs (7):
- hsa-miR-6868-3p
- hsa-miR-4446-5p
- hsa-miR-1248
- hsa-miR-3163
- hsa-miR-1237-3p
- hsa-miR-95-5p
- hsa-miR-3121-3p
